# megacystis-microcolon-intestinal hypoperistalsis syndrome

Organism: Homo sapiens
Source: GenCC gene-disease validity submissions

Genes (1):
- PDCL3 (phosducin like 3): limited (autosomal recessive, Ambry Genetics); moderate (autosomal recessive, PanelApp Australia) PMID:32621347

Identifier: MONDO:0025986
